# CORO2A

Organism: Homo sapiens
Source: Harmonizome dataset Pathway Commons Protein-Protein Interactions
Set type: interacting protein
Association: protein-protein associations from low-throughput or high-throughput protein-protein interaction data
Measurement: association by data aggregation

coronin, actin binding protein, 2A. This gene encodes a member of the WD repeat protein family. WD repeats are minimally conserved regions of approximately 40 amino acids typically bracketed by gly-his and trp-asp (GH-WD), which may facilitate formation of heterotrimeric or multiprotein complexes. Members of this family are involved in a variety of cellular processes, including cell cycle progression, signal transduction, apoptosis, and gene regulation. This protein contains 5 WD repeats, and has a structural similarity with actin-binding proteins: the D. discoideum coronin and the human p57 protein, suggesting that this protein may also be an actin-binding protein that regulates cell motility. Alternative splicing of this gene generates 2 transcript variants. [provided by RefSeq, Jul 2008] (NCBI Entrez Gene Database, 7464)

Genes (8):
- SUMO2 (small ubiquitin like modifier 2)
- TBL1XR1 (TBL1X/Y related 1)
- NCOR1 (nuclear receptor corepressor 1)
- NR1H2 (nuclear receptor subfamily 1 group H member 2)
- TBL1X (transducin beta like 1 X-linked)
- HDAC3 (histone deacetylase 3)
- GPS2 (G protein pathway suppressor 2)
- UBE2I (ubiquitin conjugating enzyme E2 I)

Link: http://www.ncbi.nlm.nih.gov/gene/7464
